GO term: regulation of synapse maturation
Species: Sus scrofa
Database: Gene Ontology annotations
Description: Any process that modulates the extent of synapse maturation, the process that organizes a synapse so that it attains its fully functional state.
Identifier: GO:0090128
Parent terms: is a regulation of developmental process; is a regulation of synapse organization
Regulates: regulates synapse maturation
Child terms with annotated genes: positive regulation of synapse maturation (4); negative regulation of synapse maturation (2)
Aspect: biological process
Evidence codes: IEA electronic annotation

Genes annotated directly: involved in, IEA (10):
ADGRB3, C1QL2, CNTNAP1, DISC1, DLGAP4, FGF22, FGF7, NEFL, SEMA7A, YWHAZ

Further genes annotated to more specific terms (5):
- CDC20 (cell division cycle 20)
- DAB2IP (DAB2 interacting protein)
- NEURL1 (neuralized E3 ubiquitin protein ligase 1)
- NEUROD2 (neuronal differentiation 2)
- ARHGEF15 (Rho guanine nucleotide exchange factor 15)
